BMP6
Homo sapiens, Harmonizome dataset Pathway Commons Protein-Protein Interactions

bone morphogenetic protein 6. The bone morphogenetic proteins (BMPs) are a family of secreted signaling molecules that can induce ectopic bone growth. Many BMPs are part of the transforming growth factor-beta (TGFB) superfamily. BMPs were originally identified by an ability of demineralized bone extract to induce endochondral osteogenesis in vivo in an extraskeletal site. Based on its expression early in embryogenesis, the BMP encoded by this gene has a proposed role in early development. In addition, the fact that this BMP is closely related to BMP5 and BMP7 has lead to speculation of possible bone inductive activity. [provided by RefSeq, Jul 2008] (NCBI Entrez Gene Database, 654)

Link: http://www.ncbi.nlm.nih.gov/gene/654
Set type: interacting protein
Association: protein-protein associations from low-throughput or high-throughput protein-protein interaction data
Measurement: association by data aggregation

Genes (22):
ACVR2A, ACVR2B, BAMBI, BMPER, BMPR1A, BMPR1B, BMPR2, CHRDL2, FKBP1A, HRAS, MAP3K7, MAP3K7CL, NCOA3, NRAS, RRAS, SMAD1, SMAD2, SMAD3, SMAD5, SMAD9, SOSTDC1, UBC
